glycolipid biosynthetic process (GO:0009247)
Caenorhabditis elegans, WormEnrichr library GO Biological Process AutoRIF Predicted zscore

Set type: genes predicted for the term from their co-expression with genes already linked to it

Genes (200):
dhcr-24, apy-1, hacl-1, ges-1, fshr-1, ZK1290.13, C50D2.7, gob-1, abt-4, nhr-27, mlt-3, oac-46, tyr-6, C25E10.5, tax-6, lonp-2, sma-10, trak-1, xbp-1, Y47G6A.5, T19D12.6, pod-2, K02D10.1, Y73B6BL.31, lfe-2,
ctl-2, mfsc-1, Y46D2A.2, acox-1.6, pde-6, gei-1, ptr-13, acy-3, Y32F6B.1, ptr-8, F56F10.1, nhr-14, B0395.3, gon-2, F42G2.2, F07A11.4, hmit-1.3, gpd-2, ptr-21, catp-7, C44H9.5, T02C5.1, vha-6, cyp-33C9, camt-1,
vhp-1, kcc-2, C34F6.10, egl-44, F35C11.4, T04B8.5, itx-1, ccg-1, Y106G6H.1, K07E3.4, ceeh-2, nhr-45, dnbp-1, rege-1, H10D12.2, M04C3.1, Y54F10AM.8, ets-4, cest-32, pcp-1, ctl-1, jun-1, plc-2, F28C1.3, pmp-2,
R08F11.1, tmem-135, rskn-2, F47G3.1, klp-4, acds-10, itr-1, F17C11.12, tdo-2, adt-2, inx-16, cest-4, cpna-1, pfas-1, lgmn-1, F55H12.3, pbo-4, ptr-24, K04A8.1, nep-2, unk-1, gcp-2.1, C26B9.5, nrfl-1, math-26,
cpz-2, prk-1, nhr-5, mbl-1, aagr-1, nhr-8, azin-1, ivns-1, kola-5, F46G10.2, ipla-7, daf-22, F09B12.3, dec-7, mrp-1, srr-4, pgp-11, dapk-1, ipgm-1, wdr-62, smp-2, ZK470.2, acox-1.1, ampd-1, klf-1,
gba-1, acs-14, tps-1, mop-25.1, C27H5.2, dhs-2, tre-4, alh-3, frm-10, kola-2, F56D5.6, haf-7, pgp-9, acs-17, ace-2, srp-6, zipt-2.1, best-14, R11F4.1, hif-1, hpd-1, F41C3.2, tps-2, sptl-1, egl-8,
F16F9.4, hum-8, F32B5.6, cest-26, scav-1, ZK1055.6, kcc-1, dsc-4, sma-5, glt-1, Y43C5A.2, acox-3, pmp-4, dhs-28, fard-1, R07E3.1, T21C9.6, bar-1, nhx-4, prx-13, dhs-3, clh-1, cyp-25A2, F21A3.11, ncr-1,
unc-14, PDB1.1, hpo-34, maph-1.1, cyp-33C7, ptr-14, hir-1, lact-3, zmp-4, faah-2, ceeh-1, dct-6, pes-7, C14H10.3, tep-1, hpo-6, lec-5, pgp-3, Y70G10A.3, mlk-1, math-3, B0303.11, acl-12, pept-3, Y38F2AR.12
